poly(A) RNA polymerase activity
Canis lupus familiaris, Gene Ontology annotations

Catalysis of the reaction: ATP + RNA(n) = diphosphate + RNA(n)-3'-adenine ribonucleotide. The primer may be an RNA or DNA fragment, or oligo(A) bearing a 3'-OH terminal group.

Identifier: GO:1990817
Synonyms: polynucleotide adenylyltransferase activity; RNA adenylating enzyme; RNA adenyltransferase activity; RNA adenylyltransferase activity
Parent terms: is a adenylyltransferase activity
Aspect: molecular function
Evidence codes: IBA biological aspect of ancestor; IEA electronic annotation

Genes annotated directly (4):
- TUT1 (terminal uridylyl transferase 1, U6 snRNA-specific): enables, IEA
- MTPAP (mitochondrial poly(A) polymerase): enables, IBA; IEA
- PAPOLG (poly(A) polymerase gamma): enables, IEA
- TENT4B (terminal nucleotidyltransferase 4B): enables, IEA

Genes annotated directly: enables, IEA; IBA (8):
PAPOLA, PAPOLB, TENT2, TENT4A, TENT5A, TENT5B, TENT5C, TENT5D
